Organism: Mus musculus
Source: miEAA, GO Annotations indirect mature

microRNAs (67):
- mmu-let-7b-5p
- mmu-miR-1195
- mmu-miR-124-3p
- mmu-miR-125a-5p
- mmu-miR-1264-3p
- mmu-miR-142a-5p
- mmu-miR-15a-5p
- mmu-miR-17-5p
- mmu-miR-181b-5p
- mmu-miR-190a-5p
- mmu-miR-1933-3p
- mmu-miR-1943-5p
- mmu-miR-1a-3p
- mmu-miR-204-5p
- mmu-miR-223-3p
- mmu-miR-298-5p
- mmu-miR-301b-3p
- mmu-miR-3060-3p
- mmu-miR-3066-5p
- mmu-miR-3084-3p
- mmu-miR-3089-5p
- mmu-miR-30e-5p
- mmu-miR-31-5p
- mmu-miR-3110-5p
- mmu-miR-324-3p
- mmu-miR-329-3p
- mmu-miR-340-5p
- mmu-miR-344d-3p
- mmu-miR-344e-3p
- mmu-miR-346-5p
- mmu-miR-3470a
- mmu-miR-34a-5p
- mmu-miR-34b-5p
- mmu-miR-34c-5p
- mmu-miR-351-5p
- mmu-miR-362-3p
- mmu-miR-370-3p
- mmu-miR-410-3p
- mmu-miR-425-5p
- mmu-miR-434-3p
- mmu-miR-449a-5p
- mmu-miR-449b
- mmu-miR-449c-5p
- mmu-miR-453
- mmu-miR-466d-5p
- mmu-miR-466f-3p
- mmu-miR-466i-3p
- mmu-miR-466i-5p
- mmu-miR-466k
- mmu-miR-466l-5p
- mmu-miR-466m-3p
- mmu-miR-466o-3p
- mmu-miR-466q
- mmu-miR-467f
- mmu-miR-5101
- mmu-miR-5107-5p
- mmu-miR-5125
- mmu-miR-5135
- mmu-miR-665-3p
- mmu-miR-669c-3p
- mmu-miR-683
- mmu-miR-692
- mmu-miR-706
- mmu-miR-709
- mmu-miR-804
- mmu-miR-880-3p
- mmu-miR-9-5p

microRNA set: regulation of cytokinesis (GO:0032465)
